Disease: autosomal dominant intellectual developmental disorder 5
Species: Caenorhabditis elegans
Database: Alliance of Genome Resources disease annotations
Description: An autosomal dominant intellectual developmental disorder that has material basis in an autosomal dominant mutation of the SYNGAP1 gene on chromosome 6p21.32.
Identifier: DOID:0070035
Synonyms: autosomal dominant mental retardation 5; autosomal dominant non-syndromic intellectual disability 5; INTELLECTUAL DISABILITY, AUTOSOMAL DOMINANT 5; MRD5; SYNGAP1-RELATED CONDITION; SYNGAP1-RELATED DEVELOPMENTAL AND EPILEPTIC ENCEPHALOPATHY
Parent terms: is a autosomal dominant intellectual developmental disorder
Evidence codes: IEA electronic annotation

Associated genes (1):
- gap-2 (Ras GTPase-activating protein gap-2): implicated via orthology, IEA based on SYNGAP1 (Hsa)
